GO term: positive regulation of nuclear-transcribed mRNA poly(A) tail shortening
Species: Aspergillus nidulans FGSC A4
Database: Gene Ontology annotations
Description: Any process that increases the frequency, rate or extent of poly(A) tail shortening of a nuclear-transcribed mRNA. Poly(A) tail shortening is the decrease in length of the poly(A) tail of an mRNA from full length to an oligo(A) length.
Identifier: GO:0060213
Parent terms: is a regulation of nuclear-transcribed mRNA poly(A) tail shortening; is a positive regulation of mRNA catabolic process
Regulates: positively regulates nuclear-transcribed mRNA poly(A) tail shortening
Aspect: biological process
Evidence codes: IEA electronic annotation; IMP mutant phenotype

Genes annotated directly (2):
- ANIA_01521 (DNA-directed RNA polymerase II subunit RPB7): involved in, IEA
- ANIA_09090 (RNA-binding protein rrmA): acts upstream of or within, IMP PMID:23841692
